Organism: Homo sapiens
Source: Harmonizome dataset Guide to Pharmacology Chemical Ligands of Receptors
Set type: ligand (chemical)
Association: receptor-ligand (chemical) associations by expert curation
Measurement: association by literature curation

Genes (1):
- ADRB2 (adrenoceptor beta 2)

Gene set: timolol
1,2,5-Thiadiazole substituted at the 3 position by a 3-(tert-butylamino)-2-hydroxypropoxy group and at the 4 position by a morpholin-4-yl group. The (S)-(-) enantiomer, also known as timolol, is a beta-adrenergic antagonist and is used in the mangement of glaucoma, hypertension, angina pectoris and myocardial infarction, and for the prevention of migraine. (Chemical Entities of Biological Interest Ontology, CHEBI_39465)
Link: http://www.guidetopharmacology.org/GRAC/LigandDisplayForward?ligandId=565
